Organism: Homo sapiens
Source: DSigDB
Evidence: ChEMBL activity

Targets (10):
- CBX1 (chromobox 1): Potency 39810.7 nM
- KDM4A (lysine demethylase 4A): Potency 39810.7 nM
- CYP2D6 (cytochrome P450 family 2 subfamily D member 6 (gene/pseudogene)): Potency 10000.0 nM; AC50 1584.89 nM; AC50 10000.0 nM; Potency 1584.9 nM
- MPHOSPH8 (M-phase phosphoprotein 8): Potency 14125.4 nM
- NPSR1 (neuropeptide S receptor 1): Potency 7943.3 nM; Potency 12589.3 nM
- THPO (thrombopoietin): Potency 12589.3 nM
- HTT (huntingtin): Potency 14125.4 nM
- XBP1 (X-box binding protein 1): IC50 10000.0 nM
- EHMT2 (euchromatic histone lysine methyltransferase 2): Potency 35481.3 nM; Potency 10000.0 nM
- ATAD5 (ATPase family AAA domain containing 5): Potency 25918.5 nM

Compound: Fluspirilene
